regulation of axon guidance
Canis lupus familiaris, Gene Ontology annotations

Any process that modulates the frequency, rate or extent of axon guidance.

Identifier: GO:1902667
Synonyms: regulation of axon pathfinding
Parent terms: is a regulation of neuron projection development; is a regulation of chemotaxis
Regulates: regulates axon guidance
Child terms with annotated genes: regulation of retinal ganglion cell axon guidance (2); positive regulation of axon guidance (1)
Aspect: biological process
Evidence codes: IEA electronic annotation

Genes annotated directly (3):
- NOVA2 (NOVA alternative splicing regulator 2): involved in, IEA
- MYCBP2 (MYC binding protein 2): involved in, IEA
- KIF21A (kinesin family member 21A): involved in, IEA

Further genes annotated to more specific terms (2):
POU4F2, ATOH7
